Compounds and their targets, Probes & Drugs
Organism: Homo sapiens

COMBRETASTATIN A4: TPPP (biochemical pActivity 6.6)
Thaligine: TPR (biochemical pActivity 4.05)
WAY-632809: TPR (biochemical pActivity 4.07)
ASPIDOSPERMINE: TPR (biochemical pActivity 4.12)
Opromazine Hydrochloride: TPR (biochemical pActivity 4.12); KCNK2 (biochemical pActivity 5.57)
PD242608: TPR (biochemical pActivity 4.72)
PD186949: TPR (biochemical pActivity 4.73)
WAY-231547: TPR (biochemical pActivity 4.82); LMNA (biochemical pActivity 5.6)
PD242675: TPR (biochemical pActivity 5.03)
PD138598: TPR (biochemical pActivity 5.12)
PD138597: TPR (biochemical pActivity 5.14)
PD057853: TPR (biochemical pActivity 5.16); ACHE (biochemical pActivity 7.31)
MELARSEN OXIDE: TPR (biochemical pActivity 5.3)
PD242603: TPR (biochemical pActivity 5.7)
KUKOAMINE A: TPR (biochemical pActivity 5.75)
PD061473: TPR (biochemical pActivity 6.09)
PD061848: TPR (biochemical pActivity 6.15)
PD134789: TPR (covalent)
PD135748: TPR (covalent)
PD135750: TPR (covalent)
PD138599: TPR (covalent; biochemical pActivity 4.16)
PD138600: TPR (covalent; biochemical pActivity 5.03)
Quinacrine mustard: TPR (inhibitor)
PD194966: TPR (inhibitor; covalent)
APC-366: TPSAB1 (biochemical pActivity 6.08); TPSD1 (biochemical pActivity 6.08); TPSG1 (biochemical pActivity 6.08)
PD194285: TPSB2 (inhibitor; covalent)
PD193275: TPSB2 (inhibitor; covalent); PRSS1 (inhibitor; covalent)
AP39: TRAP1 (biochemical pActivity 5.05)
Mitoquinone: TRAP1 (biochemical pActivity 5.23)
MitoTam (iodide, hydriodide): TRAP1 (biochemical pActivity 5.36)
AUY922: TRAP1 (biochemical pActivity 6.3)
EC 144: TRAP1 (biochemical pActivity 6.59); HSP90B1 (biochemical pActivity 7.21); HSP90AA1 (biochemical pActivity 9.33; cellular pActivity 7.85)
TRAP1-IN-1: TRAP1 (biochemical pActivity 6.8)
N-heptanoyl-L-Homoserine lactone: TRAR (biochemical pActivity 6.52); LASR (biochemical pActivity 4.29); LUXR (biochemical pActivity 5.86)
PD224362: TRDMT1 (covalent)
PD224364: TRDMT1 (covalent)
PD224372: TRDMT1 (covalent)
PD224382: TRDMT1 (covalent)
PD235562: TRDMT1 (covalent)
PD235564: TRDMT1 (covalent)
